production of small RNA involved in gene silencing by RNA (GO:0070918)
Caenorhabditis elegans, WormEnrichr library GO Biological Process 2018

Set type: genes annotated to a Gene Ontology biological process

Genes (22):
alg-1, alg-2, dcr-1, drh-3, drsh-1, ego-1, ekl-1, ergo-1, eri-5, eri-7, henn-1, mut-16, nyn-2, pmlr-1, rde-12, rde-4, rde-8, rrf-1, rrf-2, rrf-3, sut-6, T23G4.2
